HCMV Late Events
Homo sapiens, Harmonizome dataset Reactome Pathways 2024

Link: https://reactome.org/PathwayBrowser/#/R-HSA-9610379
Set type: pathway
Association: protein-pathway associations from curated pathways
Measurement: association by literature curation

Genes (93):
AAAS, CD46, CEBPD, CHMP1A, CHMP2A, CHMP2B, CHMP3, CHMP4A, CHMP4B, CHMP4C, CHMP6, CHMP7, DBP, H2AC1, H2AC11, H2AC12, H2AC14, H2AC18, H2AC20, H2AC21, H2AC25, H2AC4, H2AC6, H2AC7, H2BC1,
H2BC11, H2BC12, H2BC13, H2BC14, H2BC15, H2BC17, H2BC18, H2BC21, H2BC26, H2BC3, H2BC4, H2BC5, H2BC9, H3C15, H3C8, H4C1, HNRNPK, IRS1, MVB12A, MVB12B, NDC1, NUP107, NUP133, NUP153, NUP155,
NUP160, NUP188, NUP205, NUP210, NUP214, NUP35, NUP37, NUP42, NUP43, NUP50, NUP54, NUP58, NUP62, NUP85, NUP88, NUP93, NUP98, PCSK1, PCSK2, POM121, POM121C, RAE1, RANBP2, RRM1, SEC13,
SEH1L, SNF8, TARBP1, TPR, TRMT1, TSG101, TXN, TXN2, UBAP1, UCN3, VPS25, VPS28, VPS36, VPS37A, VPS37B, VPS37C, VPS37D, VPS4A
